Structure: pharynx (part 2 of 4)
Species: Caenorhabditis elegans
Database: Alliance of Genome Resources curated wild-type expression
Description: the feeding organ, a neuro-muscular pump in the head of the animal, used to ingest food, bacteria suspended in liquid, filter them out, grind them up and transport posteriorly into the instestine.
Identifier: WBbt:0003681
Parent terms: is a organ; part of digestive tract; part of alimentary system
Child terms with annotated genes: pharyngeal nervous system (349); pharyngeal cell (895); pharyngeal segment (382); pharyngeal lumen (3)
Further genes annotated only to more specific terms: 639

Genes expressed here, continued:
- emb-9: (Nematoda Life Stage, immunohistochemistry) PMID:9166416; (Nematoda Life Stage, expression assay) PMID:32550405
- emr-1: (Nematoda Life Stage, in situ reporter) PMID:15338614
- enol-1: (Nematoda Life Stage, in situ reporter) PMID:15338614
- enpl-1: (Nematoda Life Stage, in situ reporter) PMID:15338614; (Nematoda Life Stage, in situ reporter) PMID:11823633
- enpp-1: (Nematoda Life Stage, in situ reporter) PMID:35334227
- eor-1: (Nematoda Life Stage, in situ reporter) PMID:21177963
- epc-1: (Nematoda Life Stage, in situ reporter) PMID:15338614
- epg-3 (Ectopic P granules protein 3;Transmembrane protein 49): (Nematoda Life Stage, in situ reporter) PMID:15338614
- epn-1: (Nematoda Life Stage, in situ reporter) PMID:15338614; (Nematoda Life Stage, in situ reporter) PMID:23861060
- eppl-1: (Nematoda Life Stage, in situ reporter) PMID:29301909
- eps-8: (Nematoda Life Stage, immunohistochemistry) PMID:15558032
- ept-1: (Nematoda Life Stage, in situ reporter) PMID:15338614
- erd-2.1: (Nematoda Life Stage, in situ reporter) PMID:15338614
- erfa-3: (Nematoda Life Stage, in situ reporter) PMID:15338614
- ergi-1: (Nematoda Life Stage, in situ reporter) PMID:15338614
- ergo-1: (Nematoda Life Stage, expression assay) PMID:36790166
- erp-44.1: (Nematoda Life Stage, in situ reporter) PMID:15338614
- ess-2: (Nematoda Life Stage, in situ reporter) PMID:25194163
- esyt-2: (Nematoda Life Stage, in situ reporter) PMID:11997343
- ets-4: (Nematoda Life Stage, in situ reporter) PMID:20862312; (Nematoda Life Stage, in situ reporter) PMID:15338614
- exc-6: (Nematoda Life Stage, in situ reporter) PMID:15338614
- exoc-7: (Nematoda Life Stage, in situ reporter) PMID:22389680
- eya-1: (Nematoda Life Stage, in situ reporter) PMID:16154558
- eyg-1: (Nematoda Life Stage, in situ reporter) PMID:17244357
- F01F1.15: (Nematoda Life Stage, in situ reporter) PMID:15338614
- F01G4.6: (Nematoda Life Stage, in situ reporter) PMID:15338614
- F07A11.4: (Nematoda Life Stage, in situ reporter) PMID:15338614
- F08G12.1: (Nematoda Life Stage, in situ reporter) PMID:15338614
- F09E10.6: (Nematoda Life Stage, in situ reporter) PMID:15338614
- F09G2.8: (Nematoda Life Stage, in situ reporter) PMID:15338614
- F10E7.5: (Nematoda Life Stage, in situ reporter) PMID:15338614
- F11A10.5: (Nematoda Life Stage, in situ reporter) PMID:15338614
- F13A2.4: (Nematoda Life Stage, in situ reporter) PMID:16049479
- F13B12.1: (Nematoda Life Stage, in situ reporter) PMID:21611156; (Nematoda Life Stage, in situ reporter) PMID:15338614
- F13E6.1 (D52 family tumor protein): (Nematoda Life Stage, in situ reporter) PMID:15338614
- F13H10.1: (Nematoda Life Stage, in situ reporter) PMID:15338614
- F19B6.1: (Nematoda Life Stage, in situ reporter) PMID:15338614
- F20D6.11 (Rieske domain-containing protein): (Nematoda Life Stage, in situ reporter) PMID:15338614
- F20H11.4: (Nematoda Life Stage, in situ reporter) PMID:15338614
- F23F1.5: (Nematoda Life Stage, in situ reporter) PMID:15338614
- F23H11.4 (Rho-GAP domain-containing protein): (Nematoda Life Stage, in situ reporter) PMID:16049479
- F25B5.6: (Nematoda Life Stage, in situ reporter) PMID:15338614
- F33H2.3: (Nematoda Life Stage, in situ reporter) PMID:15338614
- F35A5.8: (Nematoda Life Stage, in situ reporter) PMID:15338614
- F35D11.3 (putative membrane protein F35D11.3): (Nematoda Life Stage, in situ reporter) PMID:15338614
- F35G2.1: (Nematoda Life Stage, in situ reporter) PMID:15338614
- F36A2.7: (larva Ce, in situ reporter) PMID:20226563; (adult Ce, in situ reporter) PMID:20226563
- F36D4.5: (Nematoda Life Stage, in situ reporter) PMID:15338614
- F36F2.1: (Nematoda Life Stage, in situ reporter) PMID:15338614; (Nematoda Life Stage, in situ reporter) PMID:21611156
- F38A1.8: (Nematoda Life Stage, in situ reporter) PMID:15338614
- F38A5.2 (TraB domain-containing protein): (Nematoda Life Stage, in situ reporter) PMID:15338614
- F39H11.1: (Nematoda Life Stage, in situ reporter) PMID:15338614
- F40F8.1 (UMP-CMP kinase;UMP-CMP kinase 2): (Nematoda Life Stage, in situ reporter) PMID:19645718; (Nematoda Life Stage, in situ reporter) PMID:15338614
- F40F9.10: (Nematoda Life Stage, in situ reporter) PMID:15338614
- F41E6.5: (Nematoda Life Stage, in situ reporter) PMID:15338614
- F43B10.1: (Nematoda Life Stage, in situ reporter) PMID:15338614
- F44A2.5: (Nematoda Life Stage, in situ reporter) PMID:11997343
- F46C5.6: (Nematoda Life Stage, in situ reporter) PMID:11997343
- F47B7.2: (Nematoda Life Stage, in situ reporter) PMID:15338614
- F52D10.2: (Nematoda Life Stage, in situ reporter) PMID:15338614
- F53B1.2: (Nematoda Life Stage, in situ reporter) PMID:15338614
- F53B3.3: (Nematoda Life Stage, in situ reporter) PMID:11997343
- F53C11.5: (Nematoda Life Stage, in situ reporter) PMID:15338614
- F53E4.1: (Nematoda Life Stage, in situ reporter) PMID:15338614
- F54C8.7: (Nematoda Life Stage, in situ reporter) PMID:21611156; (Nematoda Life Stage, in situ reporter) PMID:15338614
- F55H12.4: (Nematoda Life Stage, in situ reporter) PMID:19543383
- F56A8.3: (Nematoda Life Stage, in situ reporter) PMID:25874557
- F56C11.3: (Nematoda Life Stage, in situ reporter) PMID:15338614
- F58E6.11: (Nematoda Life Stage, in situ reporter) PMID:21740898
- faah-1: (Nematoda Life Stage, in situ reporter) PMID:21562563; (Nematoda Life Stage, in situ reporter) PMID:23072806
- fahd-1: (Nematoda Life Stage, expression assay) PMID:26266933
- fat-2: (Nematoda Life Stage, in situ reporter) PMID:15338614
- fat-3: (Nematoda Life Stage, in situ reporter) PMID:12618397
- fat-5: (Nematoda Life Stage, in situ reporter) PMID:16839188
- fath-1: (Nematoda Life Stage, in situ reporter) PMID:15338614
- fbp-1: (Nematoda Life Stage, in situ reporter) PMID:15338614
- fdx-2: (Nematoda Life Stage, in situ reporter) PMID:15338614
- feh-1: (Nematoda Life Stage, in situ reporter) PMID:11896189; (Nematoda Life Stage, immunohistochemistry) PMID:11896189
- fhod-1: (Nematoda Life Stage, in situ reporter) PMID:15338614
- fipr-4: (Nematoda Life Stage, in situ reporter) PMID:36259463
- fkb-6: (Nematoda Life Stage, in situ reporter) PMID:15338614; (Nematoda Life Stage, in situ reporter) PMID:17610845
- fkh-7 (Fork-head domain-containing protein): (Nematoda Life Stage, in situ reporter) PMID:23586691; (Nematoda Life Stage, in situ reporter) PMID:12568714
- fkh-9: (Nematoda Life Stage, in situ reporter) PMID:12568714; (Nematoda Life Stage, in situ reporter) PMID:23586691
- fln-2: (Nematoda Life Stage, in situ reporter) PMID:21799850
- folt-1: (Nematoda Life Stage, in situ reporter) PMID:17475669; (Nematoda Life Stage, in situ reporter) PMID:15338614
- fos-1: (L3 larva Ce, in situ reporter) PMID:22901814
- fox-1: (Nematoda Life Stage, in situ reporter) PMID:17923701
- fpn-1.2: (Nematoda Life Stage, in situ reporter) PMID:15338614
- frm-1: (Nematoda Life Stage, in situ reporter) PMID:21448586
- frm-4 (FERM domain-containing protein): (Nematoda Life Stage, in situ reporter) PMID:15338614
- fshr-1: (Nematoda Life Stage, RNA in situ) PMID:17276913
- ftn-2: (Nematoda Life Stage, in situ reporter) PMID:15327944; (Nematoda Life Stage, in situ reporter) PMID:15338614
- fubl-1: (Nematoda Life Stage, in situ reporter) PMID:15338614
- fust-1: (all stages Ce, in situ reporter) PMID:27117089; (Nematoda Life Stage, in situ reporter) PMID:15338614
- fzo-1: (Nematoda Life Stage, in situ reporter) PMID:15338614
- gakh-1: (Nematoda Life Stage, in situ reporter) PMID:16049479
- gana-1: (Nematoda Life Stage, in situ reporter) PMID:15338614
- gcc-1: (Nematoda Life Stage, in situ reporter) PMID:17712020; (Nematoda Life Stage, in situ reporter) PMID:15338614
- gck-4: (Nematoda Life Stage, in situ reporter) PMID:15338614
- gcs-1: (Nematoda Life Stage, in situ reporter) PMID:12869585
- gcst-1: (Nematoda Life Stage, in situ reporter) PMID:15338614
- gdh-1: (Nematoda Life Stage, in situ reporter) PMID:15338614
- gei-1 (START domain-containing protein): (Nematoda Life Stage, in situ reporter) PMID:15338614
- gei-18: (Nematoda Life Stage, in situ reporter) PMID:11997343
- gem-1: (Nematoda Life Stage, in situ reporter) PMID:19087963
- ger-1: (Nematoda Life Stage, in situ reporter) PMID:17244357
- ges-1: (Nematoda Life Stage, in situ reporter) PMID:11784040
- gfat-1: (Nematoda Life Stage, in situ reporter) PMID:15338614; (Nematoda Life Stage, in situ reporter) PMID:24630720
- gid-1: (Nematoda Life Stage, in situ reporter) PMID:15338614
- gid-8: (Nematoda Life Stage, in situ reporter) PMID:15338614; (Nematoda Life Stage, in situ reporter) PMID:21611156
- git-1: (Nematoda Life Stage, in situ reporter) PMID:15338614
- glb-10: (Nematoda Life Stage, in situ reporter) PMID:21611156; (Nematoda Life Stage, in situ reporter) PMID:16049479
- glb-11: (Nematoda Life Stage, in situ reporter) PMID:18844991
- glb-21: (Nematoda Life Stage, in situ reporter) PMID:18844991
- glb-5: (Nematoda Life Stage, in situ reporter) PMID:19285466; (Nematoda Life Stage, in situ reporter) PMID:18844991
- gld-2: (Nematoda Life Stage, in situ reporter) PMID:11997343
- gldi-7: (Nematoda Life Stage, in situ reporter) PMID:15338614
- glit-1: (adult Ce, in situ reporter) PMID:29346364
- glna-2: (Nematoda Life Stage, in situ reporter) PMID:15338614
- glo-4: (Nematoda Life Stage, in situ reporter) PMID:17698012
- glod-4: (Nematoda Life Stage, in situ reporter) PMID:15338614
- glrx-10: (Nematoda Life Stage, in situ reporter) PMID:15338614
- glt-3: (Nematoda Life Stage, in situ reporter) PMID:17681948
- glt-5: (Nematoda Life Stage, in situ reporter) PMID:17681948
- gmeb-2: (Nematoda Life Stage, in situ reporter) PMID:11997343
- gna-1: (Nematoda Life Stage, in situ reporter) PMID:15338614
- gna-2 (glucosamine-phosphate N-acetyltransferase): (Nematoda Life Stage, in situ reporter) PMID:15338614
- gnrr-1: (Nematoda Life Stage, in situ reporter) PMID:19543383
- goa-1: (Nematoda Life Stage, in situ reporter) PMID:7886455
- gob-1: (Nematoda Life Stage, in situ reporter) PMID:16197937
- gon-2: (Nematoda Life Stage, in situ reporter) PMID:15338614
- got-1.2: (Nematoda Life Stage, in situ reporter) PMID:15338614; (Nematoda Life Stage, in situ reporter) PMID:29649217
- gpa-12: (Nematoda Life Stage, in situ reporter) PMID:14657363; (Nematoda Life Stage, in situ reporter) PMID:10192394
- gpa-16: (Nematoda Life Stage, in situ reporter) PMID:10192394
- gpa-7: (Nematoda Life Stage, in situ reporter) PMID:15338614
- gpb-1: (Nematoda Life Stage, immunohistochemistry) PMID:8752216
- gpd-3: (Nematoda Life Stage, in situ reporter) PMID:26430702
- gpn-1: (Nematoda Life Stage, in situ reporter) PMID:15338614; (Nematoda Life Stage, in situ reporter) PMID:16677626
- gpx-5: (Nematoda Life Stage, in situ reporter) PMID:15338614
- grl-11: (Nematoda Life Stage, in situ reporter) PMID:15338614
- grl-17 (Ground-like domain-containing protein): (Nematoda Life Stage, in situ reporter) PMID:15338614
- grl-4: (Nematoda Life Stage, in situ reporter) PMID:15338614
- gsp-1: (Nematoda Life Stage, in situ reporter) PMID:15338614
- gspd-1: (Nematoda Life Stage, in situ reporter) PMID:15338614
- gsr-1: (Nematoda Life Stage, in situ reporter) PMID:15338614; (Nematoda Life Stage, in situ reporter) PMID:23593298; 2 more
- gss-1 (Glutathione synthetase): (Nematoda Life Stage, in situ reporter) PMID:15338614
- gst-14 (glutathione transferase): (Nematoda Life Stage, in situ reporter) PMID:26704446
- gst-33: (Nematoda Life Stage, in situ reporter) PMID:15338614
- gst-4: (Nematoda Life Stage, in situ reporter) PMID:15338614; (Nematoda Life Stage, in situ reporter) PMID:12757851; 1 more
- gst-5: (Nematoda Life Stage, in situ reporter) PMID:20929438
- gstk-2: (Nematoda Life Stage, in situ reporter) PMID:19663909
- gtl-2: (Nematoda Life Stage, in situ reporter) PMID:21549603
- gyg-1: (Nematoda Life Stage, in situ reporter) PMID:15338614; (Nematoda Life Stage, in situ reporter) PMID:21611156
- H27A22.1 (Glutaminyl-peptide cyclotransferase): (Nematoda Life Stage, in situ reporter) PMID:15338614
- haf-7: (Nematoda Life Stage, in situ reporter) PMID:15338614; (Nematoda Life Stage, in situ reporter) PMID:15522294
- ham-3: (Nematoda Life Stage, in situ reporter) PMID:15338614; (Nematoda Life Stage, in situ reporter) PMID:21611156
- har-1: (Nematoda Life Stage, in situ reporter) PMID:21611156; (Nematoda Life Stage, in situ reporter) PMID:15338614
- hda-2: (adult Ce, in situ reporter) PMID:34843089
- hel-1: (Nematoda Life Stage, in situ reporter) PMID:15338614
- hex-1: (Nematoda Life Stage, in situ reporter) PMID:15338614
- hgo-1: (Nematoda Life Stage, in situ reporter) PMID:21611156; (Nematoda Life Stage, in situ reporter) PMID:15338614
- hgrs-1: (Nematoda Life Stage, immunohistochemistry) PMID:15998324
- hid-1: (Nematoda Life Stage, in situ reporter) PMID:21115972; (Nematoda Life Stage, in situ reporter) PMID:21250940
- him-17: (Nematoda Life Stage, in situ reporter) PMID:15338614
- him-4: (L3 larva Ce, expression assay) PMID:33937723; (L2 larva Ce, expression assay) PMID:33937723; 2 more
- hinf-1: (Nematoda Life Stage, in situ reporter) PMID:15338614
- hipr-1: (Nematoda Life Stage, in situ reporter) PMID:12651157
- hir-1: (all stages Ce, in situ reporter) PMID:30279166
- his-24: (Nematoda Life Stage, in situ reporter) PMID:23312285; (Nematoda Life Stage, in situ reporter) PMID:15338614
- his-64: (Nematoda Life Stage, in situ reporter) PMID:15338614
- hlh-11: (Nematoda Life Stage, in situ reporter) PMID:19855932
- hlh-30: (Nematoda Life Stage, in situ reporter) PMID:24882217; (Nematoda Life Stage, in situ reporter) PMID:15338614
- hmg-1.1 (HMG box domain-containing protein): (Nematoda Life Stage, in situ reporter) PMID:16777607
- hmg-1.2 (High mobility group protein 1.2): (Nematoda Life Stage, in situ reporter) PMID:15338614
- hmg-11: (Nematoda Life Stage, in situ reporter) PMID:15338614
- hmg-4: (Nematoda Life Stage, in situ reporter) PMID:17244357
- hmp-1: (Nematoda Life Stage, in situ reporter) PMID:15338614
- hmr-1: (larva Ce, in situ reporter) PMID:30389847; (adult Ce, in situ reporter) PMID:30389847
- hnd-1: (Nematoda Life Stage, in situ reporter) PMID:15338614
- hosl-1: (Nematoda Life Stage, in situ reporter) PMID:15338614
- hphd-1: (Nematoda Life Stage, in situ reporter) PMID:15338614
- hpo-11: (Nematoda Life Stage, in situ reporter) PMID:15338614
- hpo-27: (Nematoda Life Stage, in situ reporter) PMID:15338614
- hpo-9: (larva Ce, in situ reporter) PMID:35134179; (adult Ce, in situ reporter) PMID:35134179; 1 more
- hrg-13: (Nematoda Life Stage, in situ reporter) PMID:15338614
- hrpc-1: (Nematoda Life Stage, in situ reporter) PMID:11997343
- hsb-1: (Nematoda Life Stage, in situ reporter) PMID:15338614
- hsp-1: (Nematoda Life Stage, in situ reporter) PMID:15338614
- hsp-16.1: (Nematoda Life Stage, in situ reporter) PMID:1550963
- hsp-16.2: (Nematoda Life Stage, in situ reporter) PMID:23312285; (Nematoda Life Stage, in situ reporter) PMID:14525938; 1 more
- hsp-16.20: (Nematoda Life Stage, in situ reporter) PMID:12606046
- hsp-16.41: (Nematoda Life Stage, in situ reporter) PMID:2121610; (Nematoda Life Stage, in situ reporter) PMID:1550963
- hsp-16.48: (Nematoda Life Stage, in situ reporter) PMID:1550963
- hsp-25: (Nematoda Life Stage, immunohistochemistry) PMID:10734099
- hsp-90: (Nematoda Life Stage, in situ reporter) PMID:23746847
- hst-2: (Nematoda Life Stage, in situ reporter) PMID:15671174
- hst-3.1: (Nematoda Life Stage, in situ reporter) PMID:23451335
- htrl-1: (Nematoda Life Stage, expression assay) PMID:35324425
- hum-1: (Nematoda Life Stage, in situ reporter) PMID:15338614
- hum-5: (Nematoda Life Stage, in situ reporter) PMID:15338614
- hum-7: (larva Ce, expression assay) PMID:30389847; (adult Ce, expression assay) PMID:30389847; 1 more
- hyl-1: (Nematoda Life Stage, in situ reporter) PMID:15338614
- iars-1: (Nematoda Life Stage, in situ reporter) PMID:11997343
- icd-1: (Nematoda Life Stage, immunohistochemistry) PMID:12944970
- icl-1: (L3 larva Ce, in situ reporter) PMID:27090086
- idh-1: (Nematoda Life Stage, in situ reporter) PMID:15338614
- idha-1: (Nematoda Life Stage, in situ reporter) PMID:15338614
- idhb-1: (Nematoda Life Stage, in situ reporter) PMID:15338614
- idpa-3: (Nematoda Life Stage, in situ reporter) PMID:36259463
- idpb-3: (Nematoda Life Stage, in situ reporter) PMID:36259463
- idpc-1: (Nematoda Life Stage, expression assay) PMID:36259463
- idpp-1: (Nematoda Life Stage, in situ reporter) PMID:15338614
- idpp-12: (Nematoda Life Stage, in situ reporter) PMID:30444224
- idpp-15: (Nematoda Life Stage, in situ reporter) PMID:7581455
- idpp-5: (Nematoda Life Stage, in situ reporter) PMID:11997343
- ifa-1: (Nematoda Life Stage, in situ reporter) PMID:14529618
- ifb-1: (Nematoda Life Stage, in situ reporter) PMID:14529618
- ifc-1: (Nematoda Life Stage, immunohistochemistry) PMID:15540462
- ifc-2: (Nematoda Life Stage, in situ reporter) PMID:31207388; (all stages Ce, immunohistochemistry) PMID:31207388; 1 more
- ife-2: (Nematoda Life Stage, in situ reporter) PMID:20530576; (Nematoda Life Stage, in situ reporter) PMID:17277769
- ife-4: (Nematoda Life Stage, in situ reporter) PMID:15338614
- iff-2 (Eukaryotic translation initiation factor 5A-2): (Nematoda Life Stage, in situ reporter) PMID:11997343
- ifp-1: (adult Ce, in situ reporter) PMID:29511101; (Nematoda Life Stage, in situ reporter) PMID:29511101
- ima-3: (Nematoda Life Stage, in situ reporter) PMID:31417366
- imph-1: (Nematoda Life Stage, in situ reporter) PMID:15338614
- ina-1 (Integrin alpha ina-1): (Nematoda Life Stage, in situ reporter) PMID:9247263
- inf-1: (Nematoda Life Stage, in situ reporter) PMID:15338614
- ing-3: (Nematoda Life Stage, in situ reporter) PMID:19015549
- ins-11: (Nematoda Life Stage, in situ reporter) PMID:23539137
- ins-16 (INSulin related): (Nematoda Life Stage, in situ reporter) PMID:23539137
- ins-18: (Nematoda Life Stage, in situ reporter) PMID:11274053
- ins-22: (Nematoda Life Stage, in situ reporter) PMID:23539137
- ins-23: (Nematoda Life Stage, in situ reporter) PMID:23539137
- ins-26: (Nematoda Life Stage, in situ reporter) PMID:23539137
- ins-29 (INSulin related): (Nematoda Life Stage, in situ reporter) PMID:23539137
- ins-34 (INSulin related): (Nematoda Life Stage, in situ reporter) PMID:23539137
- ins-36: (Nematoda Life Stage, in situ reporter) PMID:23539137
- ins-39: (Nematoda Life Stage, in situ reporter) PMID:23539137
- insc-1: (adult Ce, in situ reporter) PMID:20226563; (larva Ce, in situ reporter) PMID:20226563
- inx-10 (Innexin;Innexin-10): (Nematoda Life Stage, in situ reporter) PMID:12064609
- inx-2: (Nematoda Life Stage, immunohistochemistry) PMID:12064609
- inx-3: (Nematoda Life Stage, immunohistochemistry) PMID:12679112; (Nematoda Life Stage, immunohistochemistry) PMID:12064609
- inx-6: (Nematoda Life Stage, in situ reporter) PMID:12857852; (Nematoda Life Stage, in situ reporter) PMID:12064609
- ipla-6: (Nematoda Life Stage, in situ reporter) PMID:15338614
- ipla-7: (Nematoda Life Stage, in situ reporter) PMID:11997343
- isp-1: (Nematoda Life Stage, in situ reporter) PMID:15338614
- istr-1: (Nematoda Life Stage, in situ reporter) PMID:15338614
- isw-1: (L4 larva Ce, in situ reporter) PMID:22901814
- itr-1 (Inositol 1,4,5-trisphosphate receptor itr-1): (Nematoda Life Stage, immunohistochemistry) PMID:10610772; (Nematoda Life Stage, in situ reporter) PMID:11237590
- ivd-1: (Nematoda Life Stage, in situ reporter) PMID:15338614
- jmjd-2: (Nematoda Life Stage, in situ reporter) PMID:17244357
- jun-1: (Nematoda Life Stage, in situ reporter) PMID:17244357; (Nematoda Life Stage, in situ reporter) PMID:23586691
- K07E3.4: (Nematoda Life Stage, in situ reporter) PMID:15338614
- K08E7.8: (Nematoda Life Stage, in situ reporter) PMID:15338614
- K10B3.1: (Nematoda Life Stage, in situ reporter) PMID:15338614
- K11H12.7: (larva Ce, in situ reporter) PMID:20226563; (adult Ce, in situ reporter) PMID:20226563
- K12H4.5: (Nematoda Life Stage, in situ reporter) PMID:15338614
- kars-1: (Nematoda Life Stage, in situ reporter) PMID:15338614
- kat-1: (Nematoda Life Stage, in situ reporter) PMID:16462744; (Nematoda Life Stage, immunohistochemistry) PMID:10491098
- kdin-1 (KAP NTPase domain-containing protein): (Nematoda Life Stage, in situ reporter) PMID:15338614
- kel-3: (Nematoda Life Stage, in situ reporter) PMID:15338614
- ketn-1: (Nematoda Life Stage, in situ reporter) PMID:15338614
- kgb-1: (L1 larva Ce, in situ reporter) PMID:25500773; (all stages Ce, in situ reporter) PMID:30291110; 1 more
- kin-10: (Nematoda Life Stage, immunohistochemistry) PMID:24824786
- kin-18: (Nematoda Life Stage, in situ reporter) PMID:15338614
- kin-19 (Casein kinase I isoform alpha): (Nematoda Life Stage, in situ reporter) PMID:20711477; (Nematoda Life Stage, in situ reporter) PMID:15338614
- kin-36: (Nematoda Life Stage, RNA in situ) PMID:22759833; (Nematoda Life Stage, expression assay) PMID:35324425
- kin-9: (Nematoda Life Stage, in situ reporter) PMID:35821842
- klc-2 (Kinesin light chain): (Nematoda Life Stage, in situ reporter) PMID:15563606
- klp-4: (Nematoda Life Stage, in situ reporter) PMID:22855524; (Nematoda Life Stage, in situ reporter) PMID:15338614
- kpc-1: (Nematoda Life Stage, in situ reporter) PMID:23932402
- kri-1 (FERM domain-containing protein): (Nematoda Life Stage, in situ reporter) PMID:16530050
- krr-1: (Nematoda Life Stage, in situ reporter) PMID:15338614
- lagr-1: (Nematoda Life Stage, in situ reporter) PMID:15338614
- lam-1 (Laminin subunit beta-1): (Nematoda Life Stage, RNA in situ) PMID:16376872
- lam-3: (Nematoda Life Stage, immunohistochemistry) PMID:12783803
- lap-1: (Nematoda Life Stage, in situ reporter) PMID:11295176
- larp-1: (Nematoda Life Stage, in situ reporter) PMID:15338614
- lat-1: (Nematoda Life Stage, in situ reporter) PMID:19853563
- lat-2 (Latrophilin-like protein LAT-2): (Nematoda Life Stage, in situ reporter) PMID:19853563
- lbp-5: (Nematoda Life Stage, in situ reporter) PMID:15338614
- ldp-1: (Nematoda Life Stage, in situ reporter) PMID:15338614
- lea-1: (Nematoda Life Stage, expression assay) PMID:34903234
- lec-6: (Nematoda Life Stage, in situ reporter) PMID:21115491
- lep-2 (E3 ubiquitin-protein ligase makorin): (all stages Ce, in situ reporter) PMID:26811380
- lep-5: (L2 larva Ce, in situ reporter) PMID:30956008; (L3 larva Ce, in situ reporter) PMID:30956008
- let-19: (Nematoda Life Stage, in situ reporter) PMID:15073178; (Nematoda Life Stage, in situ reporter) PMID:15338614
- let-363: (Nematoda Life Stage, in situ reporter) PMID:29515755
- let-418: (L2 larva Ce, in situ reporter) PMID:22901814; (Nematoda Life Stage, in situ reporter) PMID:15338614
- let-502: (Nematoda Life Stage, immunohistochemistry) PMID:14522875; (Nematoda Life Stage, in situ reporter) PMID:15338614
- let-522: (Nematoda Life Stage, in situ reporter) PMID:11823633
- let-526: (Nematoda Life Stage, in situ reporter) PMID:22119053
- let-607: (Nematoda Life Stage, in situ reporter) PMID:17244357
- let-7 (ncRNA): (L3 larva Ce, in situ reporter) PMID:25319259; (Nematoda Life Stage, in situ reporter) PMID:12871707; 4 more
- let-721: (Nematoda Life Stage, in situ reporter) PMID:15338614; (Nematoda Life Stage, in situ reporter) PMID:19774399
- let-756: (Nematoda Life Stage, in situ reporter) PMID:15338614
- let-767: (Nematoda Life Stage, expression assay) PMID:18390550
- let-805: (Nematoda Life Stage, expression assay) PMID:29440357; (Nematoda Life Stage, RNA in situ) PMID:10444073; 1 more
- let-92: (Nematoda Life Stage, in situ reporter) PMID:15338614
- lev-11: (Nematoda Life Stage, in situ reporter) PMID:11676537
- lfe-2: (Nematoda Life Stage, in situ reporter) PMID:9491893
- lgc-38: (Nematoda Life Stage, in situ reporter) PMID:15338614
- lgg-1: (Nematoda Life Stage, in situ reporter) PMID:21611156; (Nematoda Life Stage, in situ reporter) PMID:12958363; 2 more
- lgg-2: (Nematoda Life Stage, in situ reporter) PMID:20523114
- lias-1 (Lipoyl synthase, mitochondrial): (Nematoda Life Stage, in situ reporter) PMID:15338614
- lim-8: (Nematoda Life Stage, in situ reporter) PMID:15338614
- lin-10: (Nematoda Life Stage, in situ reporter) PMID:15338614
- lin-11: (Nematoda Life Stage, in situ reporter) PMID:17244357
- lin-15B: (L1 larva Ce, in situ reporter) PMID:22901814
- lin-22: (Nematoda Life Stage, in situ reporter) PMID:15338614
- lin-24: (Nematoda Life Stage, in situ reporter) PMID:15338614
- lin-28: (Nematoda Life Stage, in situ reporter) PMID:15338614
- lin-3: (Nematoda Life Stage, in situ reporter) PMID:21673654; (Nematoda Life Stage, in situ reporter) PMID:14660442; 1 more
- lin-4: (Nematoda Life Stage, in situ reporter) PMID:18981266; (Nematoda Life Stage, in situ reporter) PMID:20937268
- lin-40: (Nematoda Life Stage, in situ reporter) PMID:15338614
- lin-41: (Nematoda Life Stage, in situ reporter) PMID:16458514
- lin-42: (Nematoda Life Stage, in situ reporter) PMID:15338614
- lin-54 (CRC domain-containing protein;Protein lin-54): (Nematoda Life Stage, in situ reporter) PMID:16777607
- lir-1: (Nematoda Life Stage, in situ reporter) PMID:10224256
- lir-3: (L3 larva Ce, in situ reporter) PMID:22901814
- lis-1: (Nematoda Life Stage, in situ reporter) PMID:15338614
- lit-1: (Nematoda Life Stage, in situ reporter) PMID:15489294
- lmbr-1: (Nematoda Life Stage, in situ reporter) PMID:15338614
- lmd-3: (Nematoda Life Stage, in situ reporter) PMID:15338614
- lmp-1: (Nematoda Life Stage, in situ reporter) PMID:27810910
- lnkn-1: (L4 larva Ce, in situ reporter) PMID:25437307; (L3 larva Ce, in situ reporter) PMID:25437307; 2 more
- lonp-1: (Nematoda Life Stage, in situ reporter) PMID:15338614
- lrk-1: (Nematoda Life Stage, in situ reporter) PMID:19251702
- lron-1: (Nematoda Life Stage, in situ reporter) PMID:11823633; (Nematoda Life Stage, in situ reporter) PMID:22138642
- lron-11: (Nematoda Life Stage, in situ reporter) PMID:22138642
- lron-2: (Nematoda Life Stage, in situ reporter) PMID:22138642
- lron-8: (Nematoda Life Stage, in situ reporter) PMID:22138642
- lrp-2: (Nematoda Life Stage, in situ reporter) PMID:15338614
- M03C11.3 (PH domain-containing protein): (Nematoda Life Stage, in situ reporter) PMID:11997343
- M04F3.5: (adult hermaphrodite Ce, in situ reporter) PMID:22901814
- M106.3: (Nematoda Life Stage, in situ reporter) PMID:15338614
- M176.5: (Nematoda Life Stage, in situ reporter) PMID:15987632
- M60.6: (Nematoda Life Stage, in situ reporter) PMID:16480708
- M70.5: (Nematoda Life Stage, in situ reporter) PMID:11997343
- M88.3: (Nematoda Life Stage, in situ reporter) PMID:15338614
- mab-10: (Nematoda Life Stage, RNA in situ) PMID:21862562
- mab-31: (Nematoda Life Stage, in situ reporter) PMID:20687916
- maea-1: (Nematoda Life Stage, in situ reporter) PMID:15338614
- mag-1: (Nematoda Life Stage, in situ reporter) PMID:10656761
- magi-1: (Nematoda Life Stage, immunohistochemistry) PMID:19242552; (Nematoda Life Stage, immunohistochemistry) PMID:21034729
- magu-3: (Nematoda Life Stage, in situ reporter) PMID:15338614
- magu-4 (PDZ domain-containing protein): (Nematoda Life Stage, in situ reporter) PMID:7581455
- mai-2: (all stages Ce, in situ reporter) PMID:28829773; (Nematoda Life Stage, in situ reporter) PMID:15338614
- mak-1: (Nematoda Life Stage, in situ reporter) PMID:15338614
- mak-2: (Nematoda Life Stage, in situ reporter) PMID:25851606
- manf-1 (Mesencephalic astrocyte-derived neurotrophic factor homolog): (L4 larva Ce, in situ reporter) PMID:30147641
- mask-1: (Nematoda Life Stage, in situ reporter) PMID:15338614
- mau-8: (Nematoda Life Stage, immunohistochemistry) PMID:16580661
- max-2: (Nematoda Life Stage, in situ reporter) PMID:17050621
- mbf-1: (Nematoda Life Stage, in situ reporter) PMID:22901814; (Nematoda Life Stage, in situ reporter) PMID:15338614
- mbk-2: (Nematoda Life Stage, in situ reporter) PMID:12618396
- mboa-6: (Nematoda Life Stage, in situ reporter) PMID:15338614
- mccc-1: (Nematoda Life Stage, in situ reporter) PMID:15338614
- mce-1: (Nematoda Life Stage, in situ reporter) PMID:15752362
- mcm-7: (Nematoda Life Stage, in situ reporter) PMID:15338614
- mct-1: (Nematoda Life Stage, in situ reporter) PMID:23284299
- mdh-2 (Malate dehydrogenase, mitochondrial): (Nematoda Life Stage, in situ reporter) PMID:21611156; (Nematoda Life Stage, in situ reporter) PMID:15338614
- mdl-1: (Nematoda Life Stage, in situ reporter) PMID:17244357; (Nematoda Life Stage, in situ reporter) PMID:21177963
- mdt-6: (Nematoda Life Stage, in situ reporter) PMID:15338614
